Organism: Homo sapiens
Source: miEAA, miRPathDB GO Biological process mature

microRNAs (31):
- hsa-miR-451a
- hsa-miR-184
- hsa-miR-193a-3p
- hsa-miR-9-3p
- hsa-miR-34a-5p
- hsa-miR-29b-3p
- hsa-miR-5587-3p
- hsa-miR-744-5p
- hsa-miR-133b
- hsa-miR-125b-1-3p
- hsa-miR-33b-5p
- hsa-miR-24-3p
- hsa-miR-376c-3p
- hsa-miR-29a-3p
- hsa-miR-106b-5p
- hsa-miR-203a-3p
- hsa-miR-128-3p
- hsa-miR-125a-5p
- hsa-miR-618
- hsa-miR-448
- hsa-miR-186-5p
- hsa-miR-126-3p
- hsa-miR-200a-3p
- hsa-miR-574-3p
- hsa-miR-106a-5p
- hsa-miR-205-5p
- hsa-miR-21-5p
- hsa-miR-143-3p
- hsa-miR-675-5p
- hsa-miR-196b-5p
- hsa-miR-146a-5p

microRNA set: positive regulation of protein localization to membrane
